# neurofibromatosis 1; syndrome

Organism: Homo sapiens
Source: Harmonizome dataset GAD Gene-Disease Associations
Set type: disease
Association: gene-disease associations curated from genetic association studies
Measurement: genetic association by data aggregation from genome-wide association and other genetic association studies

disease cluster belonging to disease group developmental (Genetic Association Database)

Genes (7):
- SPRED1 (sprouty related EVH1 domain containing 1)
- SPRED2 (sprouty related EVH1 domain containing 2)
- SPRED3 (sprouty related EVH1 domain containing 3)
- SPRY1 (sprouty RTK signaling antagonist 1)
- SPRY2 (sprouty RTK signaling antagonist 2)
- SPRY3 (sprouty RTK signaling antagonist 3)
- SPRY4 (sprouty RTK signaling antagonist 4)
